GO term: phosphate-containing compound metabolic process
Species: Xenopus tropicalis
Database: Gene Ontology annotations
Description: The chemical reactions and pathways involving the phosphate group, the anion or salt of any phosphoric acid.
Identifier: GO:0006796
Synonyms: phosphate metabolism
Parent terms: is a metabolic process
Child terms with annotated genes: phosphorylation (8); dephosphorylation (52)
Aspect: biological process
Evidence codes: IBA biological aspect of ancestor; IEA electronic annotation

Genes annotated directly (5):
- cad (carbamoyl-phosphate synthetase 2, aspartate transcarbamylase, and dihydroorotase): acts upstream of or within, IEA
- epm2a (epilepsy, progressive myoclonus type 2A, Lafora disease (laforin)): acts upstream of or within, IEA
- khk (ketohexokinase): acts upstream of or within, IEA
- ppa1 (pyrophosphatase (inorganic) 1): acts upstream of or within, IEA | involved in, IBA
- ppa2 (pyrophosphatase (inorganic) 2): acts upstream of or within, IEA | involved in, IBA

Further genes annotated to more specific terms (60):
dusp29, dyrk1a, ephx2, fig4, galk1, galk2, inpp5a, inpp5a.2, inpp5b, inpp5d, inpp5e, inpp5f, inpp5j, inpp5k, inppl1a, inppl1b, LOC100216114, LOC101731958, LOC101734556, LOC101734627, LOC101735025, LOC116409534, melk, mtm1, mtmr1,
mtmr2, mtmr3, mtmr4, mtmr6, mtmr7, mtmr9, nlk.2, ocrl, pip4p1, pip4p2, plpp1, plpp2, plpp3, plpp4, plpp5, plpp6, plppr1, plppr2, plppr3, plppr4, plppr5, ppp1cc, pten, rbks, sacm1l,
sec16a, sgpp1, sgpp2, slc38a9, stk10, synj1, synj2, tollip, XB5960519, XB5961369
